# threonine deaminase activity

Organism: Bos taurus
Source: Gene Ontology annotations
Aspect: molecular function
Evidence codes: IBA biological aspect of ancestor; IEA electronic annotation; ISS sequence or structural similarity

Catalysis of the reaction: L-threonine = 2-oxobutanoate + NH4.

Genes annotated directly (2):
- SDS (serine dehydratase): enables, IEA; IBA; ISS
- SDSL (serine dehydratase like): enables, IEA

Identifier: GO:0004794
Synonyms: L-threonine ammonia-lyase (2-oxobutanoate-forming); L-threonine ammonia-lyase activity; L-threonine deaminase activity; L-threonine dehydratase activity; threonine dehydrase activity
Parent terms: is a ammonia-lyase activity
